Mental Retardation
Homo sapiens, miEAA, miRWalk Diseases mature

microRNAs (2):
hsa-miR-137-3p, hsa-miR-125b-5p
